Cleft Lip with or without Cleft Palate
Homo sapiens, Enrichr library DisGeNET

Set type: genes associated with a disease
Resource: https://www.disgenet.org

Genes (33):
BCL3, BMP4, CD44, CDH1, CLPTM1, CUBN, EVC, FOXE1, GABRB3, GSTM1, GSTM2, GSTP1, GSTT1, IRF6, JARID2, LEF1, MSX1, MTHFR, MYH9, NAT2, NECTIN1, NUCLEOLIN, PAX7, PDGFC, PVR,
STK32B, SUMO1, TCN2, TFAP2A, TGFA, TGFB1, TP63, VAX1
